Organism: Homo sapiens
Source: Harmonizome dataset GeneSigDB Published Gene Signatures
Set type: PubMedID
Association: gene-PubMedID associations by PubMedID of publication reporting gene signature
Measurement: association by data aggregation

Genes (43):
- RNFT1 (ring finger protein, transmembrane 1)
- PCDH18 (protocadherin 18)
- ABCA9 (ATP binding cassette subfamily A member 9)
- DACT1 (dishevelled binding antagonist of beta catenin 1)
- PLA2R1 (phospholipase A2 receptor 1)
- CHRFAM7A (CHRNA7 (exons 5-10) and FAM7A (exons A-E) fusion)
- PHLDB1 (pleckstrin homology like domain family B member 1)
- SPRY2 (sprouty RTK signaling antagonist 2)
- MTURN (maturin, neural progenitor differentiation regulator homolog)
- TBX15 (T-box transcription factor 15)
- EGR2 (early growth response 2)
- PDGFB (platelet derived growth factor subunit B)
- OMD (osteomodulin)
- SPAG9 (sperm associated antigen 9)
- DTX4 (deltex E3 ubiquitin ligase 4)
- MEOX1 (mesenchyme homeobox 1)
- PLG (plasminogen)
- LFNG (LFNG O-fucosylpeptide 3-beta-N-acetylglucosaminyltransferase)
- ABCA6 (ATP binding cassette subfamily A member 6)
- PTGFRN (prostaglandin F2 receptor inhibitor)
- SVEP1 (sushi, von Willebrand factor type A, EGF and pentraxin domain containing 1)
- LZTS1 (leucine zipper tumor suppressor 1)
- CDC42EP4 (CDC42 effector protein 4)
- CRACD (capping protein inhibiting regulator of actin dynamics)
- TTYH2 (tweety family member 2)
- PDE10A (phosphodiesterase 10A)
- APOD (apolipoprotein D)
- PDGFD (platelet derived growth factor D)
- PPM1E (protein phosphatase, Mg2+/Mn2+ dependent 1E)
- KLF5 (KLF transcription factor 5)
- NRXN3 (neurexin 3)
- GPM6B (glycoprotein M6B)
- SEPTIN6 (septin 6)
- IL11RA (interleukin 11 receptor subunit alpha)
- ACVRL1 (activin A receptor like type 1)
- COMT (catechol-O-methyltransferase)
- SPRED1 (sprouty related EVH1 domain containing 1)
- FAM20A (FAM20A golgi associated secretory pathway pseudokinase)
- BDH2 (3-hydroxybutyrate dehydrogenase 2)
- FZD7 (frizzled class receptor 7)
- SEMA5A (semaphorin 5A)
- CDH11 (cadherin 11)
- DCLK1 (doublecortin like kinase 1)

Set: 14633610-Table2
Study: PMID:14633610
Link: http://genesigdb.org/genesigdb/signaturedetail.jsp?signatureId=14633610-Table2
